# thalassemia

Organism: Mus musculus
Source: Rat Genome Database disease ontology annotations
Evidence codes: IAGP association of genotype and phenotype; ISO sequence orthology

A microcytic anemia characterized by decreased synthesis of one or more hemoglobin polypeptide chains.

Genes annotated directly (7):
- Gstm1 (glutathione S-transferase, mu 1): treatment, ISO PMID:26691424
- Hba-a2 (hemoglobin alpha, adult chain 2): ISO from ClinVar PMID:12671183
- Ppp1r15a (protein phosphatase 1, regulatory subunit 15A): IAGP from MouseDO
- Hbb-b1 (hemoglobin, beta adult major chain): ISO from ClinVar PMID:25741868
- Il1b (interleukin 1 beta): ISO PMID:11732868
- Hba-a1 (hemoglobin alpha, adult chain 1): ISO from ClinVar PMID:25741868
- Tnf (tumor necrosis factor): ISO PMID:11732868

Further genes annotated to more specific terms (109):
- Lars2 (leucyl-tRNA synthetase, mitochondrial)
- Gsr (glutathione reductase)
- Slc12a1 (solute carrier family 12, member 1)
- Cad (carbamoyl-phosphate synthetase 2, aspartate transcarbamylase, and dihydroorotase)
- Kif19a (kinesin family member 19A)
- Nkx2-5 (NK2 homeobox 5)
- Svopl (SV2 related protein homolog (rat)-like)
- Tert (telomerase reverse transcriptase)
- Apoe (apolipoprotein E)
- Abcc6 (ATP-binding cassette, sub-family C member 6)
- Shoc2 (Shoc2, leucine rich repeat scaffold protein)
- Ctsa (cathepsin A)
- Aars2 (alanyl-tRNA synthetase 2, mitochondrial)
- Lbr (lamin B receptor)
- Umps (uridine monophosphate synthetase)
- Epo (erythropoietin)
- Igfbp3 (insulin-like growth factor binding protein 3)
- Ryr1 (ryanodine receptor 1, skeletal muscle)
- Vps13d (vacuolar protein sorting 13D)
- Foxp3 (forkhead box P3)
- Gusb (glucuronidase, beta)
- Gpx1 (glutathione peroxidase 1)
- Hbs1l (Hbs1-like (S. cerevisiae))
- Acta1 (actin alpha 1, skeletal muscle)
- Sftpa1 (surfactant associated protein A1)
- Pafah1b1 (platelet-activating factor acetylhydrolase, isoform 1b, subunit 1)
- Ubn1 (ubinuclein 1)
- Myrf (myelin regulatory factor)
- Mgat2 (mannoside acetylglucosaminyltransferase 2)
- Notch2 (notch 2)
- Il6 (interleukin 6)
- Lcn2 (lipocalin 2)
- Nsd1 (nuclear receptor-binding SET-domain protein 1)
- Smarcb1 (SWI/SNF related BAF chromatin remodeling complex subunit B1)
- Bcl11a (BCL11 transcription factor A)
- Fen1 (flap structure specific endonuclease 1)
- H2-Ab1 (histocompatibility 2, class II antigen A, beta 1)
- Gata1 (GATA binding protein 1)
- Slc26a3 (solute carrier family 26, member 3)
- Rit1 (Ras-like without CAAX 1)
- Tk2 (thymidine kinase 2, mitochondrial)
- Galnt14 (polypeptide N-acetylgalactosaminyltransferase 14)
- Cftr (CF transmembrane conductance regulator)
- Mocs3 (molybdenum cofactor synthesis 3)
- Hbb-bh1 (hemoglobin Z, beta-like embryonic chain)
- Gldn (gliomedin)
- Hp (haptoglobin)
- Flt4 (FMS-like tyrosine kinase 4)
- Myom1 (myomesin 1)
- Mdfic (MyoD family inhibitor domain containing)
- Ryr3 (ryanodine receptor 3)
- Rapsn (receptor-associated protein of the synapse)
- Tnnt2 (troponin T2, cardiac)
- Tfr2 (transferrin receptor 2)
- Lztr1 (leucine-zipper-like transcriptional regulator, 1)
- Sufu (SUFU negative regulator of hedgehog signaling)
- Cfb (complement factor B)
- Dhcr24 (24-dehydrocholesterol reductase)
- Apob (apolipoprotein B)
- Rock2 (Rho-associated coiled-coil containing protein kinase 2)
- Chrna1 (cholinergic receptor nicotinic alpha 1 subunit)
- Thsd1 (thrombospondin, type I, domain 1)
- Hamp (hepcidin antimicrobial peptide)
- Tfrc (transferrin receptor)
- Sec23b (SEC23 homolog B, COPII coat complex component)
- Col1a1 (collagen, type I, alpha 1)
- Calcrl (calcitonin receptor-like)
- Wdr44 (WD repeat domain 44)
- Gba1 (glucosylceramidase beta 1)
- Cdan1 (codanin 1)
- Cln5 (ceroid-lipofuscinosis, neuronal 5)
- Hfe (homeostatic iron regulator)
- Prkar1a (protein kinase, cAMP dependent regulatory, type I, alpha)
- Sos1 (SOS Ras/Rac guanine nucleotide exchange factor 1)
- Cdc42 (cell division cycle 42)
- Ins2 (insulin II)
- Gh (growth hormone)
- Pon1 (paraoxonase 1)
- Cacna1h (calcium channel, voltage-dependent, T type, alpha 1H subunit)
- Flvcr1 (feline leukemia virus subgroup C cellular receptor 1)
- Adamts3 (ADAM metallopeptidase with thrombospondin type 1 motif 3)
- Mybphl (myosin binding protein H-like)
- Neb (nebulin)
- Ascc1 (activating signal cointegrator 1 complex subunit 1)
- Myo18a (myosin XVIIIA)
- Ephb4 (Eph receptor B4)
- Ehbp1l1 (EH domain binding protein 1-like 1)
- Pjvk (pejvakin)
- Arid1a (AT-rich interaction domain 1A)
- Cbl (Cbl proto-oncogene)
- Slc17a5 (solute carrier family 17 (anion/sugar transporter), member 5)
- Ccbe1 (collagen and calcium binding EGF domains 1)
- Arid1b (AT-rich interaction domain 1B)
- Neu1 (neuraminidase 1)
- Dhodh (dihydroorotate dehydrogenase)
- Gstt1 (glutathione S-transferase, theta 1)
- Il1a (interleukin 1 alpha)
- Fzd6 (frizzled class receptor 6)
- Ptpn11 (protein tyrosine phosphatase, non-receptor type 11)
- Dnah14 (dynein, axonemal, heavy chain 14)
- Alb (albumin)
- Klf1 (Kruppel-like transcription factor 1 (erythroid))
- Hbb-b2 (hemoglobin, beta adult minor chain)
- Prpf19 (pre-mRNA processing factor 19)
- Piezo1 (piezo-type mechanosensitive ion channel component 1)
- Trio (triple functional domain (PTPRF interacting))
- Serpina11 (serine (or cysteine) peptidase inhibitor, clade A (alpha-1 antiproteinase, antitrypsin), member 11)
- Atrx (ATRX, chromatin remodeler)
- Foxc2 (forkhead box C2)

Identifier: DOID:10241
Synonyms: sickle-cell thalassemia with crisis; sickle-cell thalassemia without crisis; thalassemia Hb-S disease with crisis; thalassemia Hb-S disease without crisis; thalassemias
Parent terms: is a microcytic anemia; is a hemoglobinopathy; is a genetic disease
Child terms with annotated genes: alpha thalassemia (80); beta thalassemia (37); Delta-Thalassemia (3)
